Organism: Mus musculus
Source: Mouse Genome Informatics, Mammalian Phenotype annotations of single-gene genotypes

Genes whose perturbation gives this phenotype (9):
- Gmds (GDP-mannose 4, 6-dehydratase): Gmds<tm1a(KOMP)Wtsi>/Gmds<tm1a(KOMP)Wtsi>
- Spink14 (serine peptidase inhibitor, Kazal type 14): Spink14<tm1e(KOMP)Wtsi>/Spink14<tm1e(KOMP)Wtsi>
- Bach2 (BTB and CNC homology, basic leucine zipper transcription factor 2): Bach2<tm1a(EUCOMM)Wtsi>/Bach2<tm1a(EUCOMM)Wtsi>
- Arpc1b (actin related protein 2/3 complex, subunit 1B): Arpc1b<tm1a(EUCOMM)Wtsi>/Arpc1b<tm1a(EUCOMM)Wtsi>
- Cxcr2 (C-X-C motif chemokine receptor 2): Cxcr2<tm1a(EUCOMM)Wtsi>/Cxcr2<tm1a(EUCOMM)Wtsi>
- Sik3 (SIK family kinase 3): Sik3<tm1a(EUCOMM)Hmgu>/Sik3<tm1a(EUCOMM)Hmgu>
- Cog6 (component of oligomeric golgi complex 6): Cog6<tm1a(EUCOMM)Wtsi>/Cog6<tm1a(EUCOMM)Wtsi>
- Pepd (peptidase D): Pepd<tm1a(KOMP)Wtsi>/Pepd<tm1a(KOMP)Wtsi>
- Tmem127 (transmembrane protein 127): Tmem127<tm1(KOMP)Wtsi>/Tmem127<tm1(KOMP)Wtsi>

Phenotype: increased memory-marker NK cell number
increase in the number of memory-marker NK cells with a CD44+ CD62L- phenotype
Identifier: MP:0013427
Parent terms: is a increased NK cell number; is a abnormal memory-marker NK cell number
